# Dysostosis

Organism: Homo sapiens
Source: Harmonizome dataset DISEASES Curated Gene-Disease Association Evidence Scores 2025
Set type: disease
Association: gene-disease associations by integrating evidence from manual literature curation
Measurement: association by literature curation

A bone development disease that results_in defective ossification of located_in bone. (Human Disease Ontology, DOID_1934)

Genes (37):
- EVC2 (EvC ciliary complex subunit 2)
- TBX6 (T-box transcription factor 6)
- EVC (EvC ciliary complex subunit 1)
- GLI3 (GLI family zinc finger 3)
- NOG (noggin)
- DLL3 (delta like canonical Notch ligand 3)
- HES7 (hes family bHLH transcription factor 7)
- MESP2 (mesoderm posterior bHLH transcription factor 2)
- RIPPLY2 (ripply transcriptional repressor 2)
- SF3B4 (splicing factor 3b subunit 4)
- LFNG (LFNG O-fucosylpeptide 3-beta-N-acetylglucosaminyltransferase)
- FREM1 (FRAS1 related extracellular matrix 1)
- IL11RA (interleukin 11 receptor subunit alpha)
- CD96 (CD96 molecule)
- MSX2 (msh homeobox 2)
- ZIC1 (Zic family zinc finger 1)
- PPP3CA (protein phosphatase 3 catalytic subunit alpha)
- RECQL4 (RecQ like helicase 4)
- POR (cytochrome p450 oxidoreductase)
- ALX4 (ALX homeobox 4)
- FGFR1 (fibroblast growth factor receptor 1)
- FGFR3 (fibroblast growth factor receptor 3)
- FGFR2 (fibroblast growth factor receptor 2)
- ASXL1 (ASXL transcriptional regulator 1)
- ERF (ETS2 repressor factor)
- CYP26B1 (cytochrome P450 family 26 subfamily B member 1)
- SKI (SKI proto-oncogene)
- SMAD6 (SMAD family member 6)
- MEGF8 (multiple EGF like domains 8)
- TCF12 (transcription factor 12)
- TWIST1 (twist family bHLH transcription factor 1)
- P4HB (prolyl 4-hydroxylase subunit beta)
- SEC24D (SEC24 homolog D, COPII component)
- RAB23 (RAB23, member RAS oncogene family)
- TGFBR2 (transforming growth factor beta receptor 2)
- TGFBR1 (transforming growth factor beta receptor 1)
- EFNB1 (ephrin B1)
